PMC11004224__F8
Homo sapiens, Harmonizome dataset PFOCR Pathway Figure Associations 2024

KEGG network diagram of cytokine-cytokine receptor interactionLarge white box: biological pathway map (Pathway Figure Optical Character Recognition, )

Study: PMC11004224
Link: https://pfocr.wikipathways.org/figures/PMC11004224__F8.html
Set type: pathway
Association: protein-pathway associations extracted from figures in published literature
Measurement: association by literature curation

Genes (7):
- CNTFR (ciliary neurotrophic factor receptor)
- EDA (ectodysplasin A)
- LTA (lymphotoxin alpha)
- LTB (lymphotoxin beta)
- TNF (tumor necrosis factor)
- TPO (thyroid peroxidase)
- XCL2 (X-C motif chemokine ligand 2)
